Organism: Homo sapiens
Source: miEAA, GO Annotations indirect mature

microRNAs (139):
- hsa-let-7c-5p
- hsa-miR-103a-3p
- hsa-miR-107
- hsa-miR-1203
- hsa-miR-1224-3p
- hsa-miR-1236-3p
- hsa-miR-124-3p
- hsa-miR-1247-3p
- hsa-miR-1260a
- hsa-miR-1260b
- hsa-miR-1272
- hsa-miR-128-3p
- hsa-miR-1293
- hsa-miR-1306-5p
- hsa-miR-150-5p
- hsa-miR-16-5p
- hsa-miR-188-3p
- hsa-miR-194-3p
- hsa-miR-203a-3p
- hsa-miR-204-3p
- hsa-miR-205-3p
- hsa-miR-2113
- hsa-miR-214-3p
- hsa-miR-216a-3p
- hsa-miR-216a-5p
- hsa-miR-216b-3p
- hsa-miR-218-5p
- hsa-miR-2277-3p
- hsa-miR-25-3p
- hsa-miR-26b-5p
- hsa-miR-3148
- hsa-miR-3156-3p
- hsa-miR-3190-3p
- hsa-miR-3192-5p
- hsa-miR-32-5p
- hsa-miR-3202
- hsa-miR-323a-5p
- hsa-miR-326
- hsa-miR-329-5p
- hsa-miR-330-5p
- hsa-miR-34a-5p
- hsa-miR-3619-5p
- hsa-miR-363-3p
- hsa-miR-363-5p
- hsa-miR-3667-3p
- hsa-miR-367-3p
- hsa-miR-3681-3p
- hsa-miR-3682-3p
- hsa-miR-3689d
- hsa-miR-377-5p
- hsa-miR-3914
- hsa-miR-3924
- hsa-miR-3940-5p
- hsa-miR-4257
- hsa-miR-4301
- hsa-miR-4314
- hsa-miR-4325
- hsa-miR-4423-3p
- hsa-miR-4464
- hsa-miR-4476
- hsa-miR-4483
- hsa-miR-4507
- hsa-miR-450b-3p
- hsa-miR-4524a-5p
- hsa-miR-4524b-5p
- hsa-miR-4640-5p
- hsa-miR-4642
- hsa-miR-4646-5p
- hsa-miR-4668-5p
- hsa-miR-4672
- hsa-miR-4676-5p
- hsa-miR-4709-3p
- hsa-miR-4713-3p
- hsa-miR-4726-5p
- hsa-miR-4748
- hsa-miR-4762-5p
- hsa-miR-4779
- hsa-miR-4802-5p
- hsa-miR-490-5p
- hsa-miR-503-5p
- hsa-miR-5093
- hsa-miR-5186
- hsa-miR-541-3p
- hsa-miR-548aj-5p
- hsa-miR-548f-5p
- hsa-miR-548g-5p
- hsa-miR-548p
- hsa-miR-548x-5p
- hsa-miR-5584-5p
- hsa-miR-575
- hsa-miR-598-5p
- hsa-miR-603
- hsa-miR-6077
- hsa-miR-6086
- hsa-miR-616-3p
- hsa-miR-6165
- hsa-miR-619-5p
- hsa-miR-635
- hsa-miR-636
- hsa-miR-638
- hsa-miR-646
- hsa-miR-6506-5p
- hsa-miR-6508-3p
- hsa-miR-6509-5p
- hsa-miR-654-5p
- hsa-miR-6731-5p
- hsa-miR-6745
- hsa-miR-6748-5p
- hsa-miR-6756-5p
- hsa-miR-6760-5p
- hsa-miR-6766-5p
- hsa-miR-6768-5p
- hsa-miR-6774-5p
- hsa-miR-6780a-3p
- hsa-miR-6839-3p
- hsa-miR-6851-5p
- hsa-miR-6870-3p
- hsa-miR-6876-5p
- hsa-miR-6881-3p
- hsa-miR-6895-5p
- hsa-miR-7-5p
- hsa-miR-7111-3p
- hsa-miR-7113-5p
- hsa-miR-7515
- hsa-miR-760
- hsa-miR-761
- hsa-miR-765
- hsa-miR-766-5p
- hsa-miR-769-3p
- hsa-miR-7703
- hsa-miR-8085
- hsa-miR-8088
- hsa-miR-8485
- hsa-miR-876-3p
- hsa-miR-877-3p
- hsa-miR-92a-3p
- hsa-miR-92b-3p
- hsa-miR-9500
- hsa-miR-98-5p

microRNA set: magnesium ion homeostasis (GO:0010960)
